mitochondrial autophagy pathway
Homo sapiens, Rat Genome Database Pathway Ontology annotations

Damage to mitochondria will promote mitophagy, the mitochondrial autophagy pathway. It exhibits features common to macroautophagy or the regular autophagy, and also features that are distinct. Under more sustained stress, the cell will promote apoptosis. Translocation of cardiolipin, the signature phospholipid of the mitochondrial inner membrane, to the outer membrane, provides a signal of mitochondrial dysfunction.

Identifier: PW:0001842
Parent terms: is a cellular autophagy pathway; part of mitochondria homeostasis pathway
Child terms with annotated genes: altered mitochondrial autophagy pathway (2)
Evidence codes: TAS traceable author statement

Genes annotated directly (23):
- ULK1 (unc-51 like autophagy activating kinase 1): TAS PMID:25840011
- USP8 (ubiquitin specific peptidase 8): TAS PMID:25995186
- CSNK2B (casein kinase 2 beta): TAS PMID:25840011
- UBE2L3 (ubiquitin conjugating enzyme E2 L3): TAS PMID:25995186
- CSNK2A1 (casein kinase 2 alpha 1): TAS PMID:25840011
- TOMM7 (translocase of outer mitochondrial membrane 7): TAS PMID:25526784
- FUNDC1 (FUN14 domain containing 1): TAS PMID:25840011
- PINK1 (PTEN induced kinase 1): TAS PMID:23065344; TAS PMID:25840011; TAS PMID:25995186
- USP30 (ubiquitin specific peptidase 30): TAS PMID:25995186
- PGAM5 (PGAM family member 5, mitochondrial serine/threonine protein phosphatase): TAS PMID:25840011
- CSNK2A2 (casein kinase 2 alpha 2): TAS PMID:25840011
- BECN1 (beclin 1): TAS PMID:23065344
- OPTN (optineurin): TAS PMID:25995186
- SRC (SRC proto-oncogene, non-receptor tyrosine kinase): TAS PMID:25840011
- BNIP3 (BCL2 interacting protein 3): TAS PMID:23065344; TAS PMID:25840011
- ATG7 (autophagy related 7): TAS PMID:25840011
- PARL (presenilin associated rhomboid like): TAS PMID:25526784
- AMBRA1 (autophagy and beclin 1 regulator 1): TAS PMID:23065344
- SQSTM1 (sequestosome 1): TAS PMID:23065344; TAS PMID:25995186
- BNIP3L (BCL2 interacting protein 3 like): TAS PMID:23065344; TAS PMID:25840011
- PRKN (parkin RBR E3 ubiquitin protein ligase): TAS PMID:23065344; TAS PMID:25840011; TAS PMID:25995186
- USP15 (ubiquitin specific peptidase 15): TAS PMID:25995186
- ATXN3 (ataxin 3): TAS PMID:25995186
